Relations of Homo sapiens NUCB1 in curated interaction databases, through Pathway Commons

NUCB1 interacts with ADCYAP1 (IntAct/BioGRID) [PMID 26186194, 28514442, 33961781]; APEX1 (BioGRID) [PMID 28986522]; APP (IntAct) [PMID 32814053]; BMI1 (IntAct) [PMID 34316702]; BRD2 (BioGRID) [PMID 30554943]; BRD3 (BioGRID) [PMID 30554943]; BRD4 (BioGRID) [PMID 30554943]; C6orf15 (BioGRID) [PMID 33961781]; CALR3 (BioGRID) [PMID 34079125]; CALU (BioGRID) [PMID 34079125]; CASP6 (IntAct) [PMID 18154733]; CASP8 (IntAct) [PMID 18154733]; CBS (BioGRID) [PMID 22863883]; CDK3 (BioGRID) [PMID 35831314]; CEACAM8 (BioGRID) [PMID 33961781]; CHST13 (BioGRID) [PMID 33961781]; CPVL (BioGRID) [PMID 33961781]; CSTL1 (BioGRID) [PMID 33961781]; CTPS2 (BioGRID) [PMID 22863883]; CYP1A1 (IntAct/BioGRID) [PMID 28514442]; DDX31 (IntAct/BioGRID) [PMID 28514442, 33961781]; DKKL1 (IntAct/BioGRID) [PMID 28514442, 33961781]; DNAJB13 (BioGRID) [PMID 33957083]; DNAJC10 (BioGRID) [PMID 33957083]; DNAJC11 (BioGRID) [PMID 33957083].
NUCB1 interacts with DNAJC30 (BioGRID) [PMID 33957083]; DNAJC5B (BioGRID) [PMID 33957083]; DNAJC8 (BioGRID) [PMID 33957083]; DPP4 (BioGRID) [PMID 34709727]; DYRK1A (IntAct) [PMID 35914814]; EGLN3 (IntAct/BioGRID) [PMID 26972000]; EPHA1 (IntAct/BioGRID) [PMID 28514442, 33961781]; EZH2 (BioGRID) [PMID 36517590]; FAM184A (BioGRID) [PMID 33957083]; FAM20C (IntAct/BioGRID) [PMID 26091039, 32149426]; FGF3 (IntAct/BioGRID) [PMID 28514442, 33961781]; FGL1 (IntAct/BioGRID) [PMID 26186194, 28514442, 33961781]; GNAI1 (BioGRID) [PMID 21988832]; GNAI2 (BioGRID/HPRD) [PMID 9647645]; GNAI3 (BioGRID/HPRD) [PMID 11752444, 21988832]; GNAO1 (HPRD) [PMID 9647645]; GNAS (BioGRID/HPRD) [PMID 9647645, 21988832]; GNAZ (HPRD) [PMID 9647645]; GTF2I (BioGRID) [PMID 22863883]; HINT3 (BioGRID) [PMID 33961781]; HIVEP1 (BioGRID) [PMID 21988832]; HLA-DPA1 (IntAct/BioGRID) [PMID 28514442]; HLA-DRA (BioGRID) [PMID 33961781]; HLA-DRB1 (BioGRID) [PMID 33961781]; HMGB3 (BioGRID) [PMID 35831314].
NUCB1 interacts with HNF4A (BIND) [PMID 14988562]; HOXA1 (IntAct/BioGRID) [PMID 21653829]; HSPA5 (IntAct/BioGRID) [PMID 24189400]; KEAP1 (IntAct) [PMID 34591642]; KLC4 (BioGRID) [PMID 22939629]; LRRC59 (BioGRID) [PMID 34079125]; MANSC1 (IntAct/BioGRID) [PMID 28514442, 33961781]; MAPT (IntAct) [PMID 35063084]; MDP1 (BioGRID) [PMID 33961781]; METTL1 (BioGRID) [PMID 22863883]; MGARP (BioGRID) [PMID 31536960]; MMP10 (IntAct/BioGRID) [PMID 28514442]; MMP3 (IntAct/BioGRID) [PMID 26186194, 28514442, 33961781]; MYC (BioGRID) [PMID 21988832]; NDN (HPRD) [PMID 10915798]; NFU1 (BioGRID) [PMID 35831314]; NUCB2 (BioGRID) [PMID 33961781]; PDIA4 (BioGRID) [PMID 34079125]; PLA2G2D (BioGRID) [PMID 33961781]; PRKDC (BioGRID) [PMID 22863883]; PRXL2B (IntAct/BioGRID) [PMID 26186194, 28514442, 33961781]; PTGS1 (HPRD) [PMID 8643612]; PTGS2 (BioGRID/HPRD) [PMID 8643612, 18493301]; RAD23B (BioGRID) [PMID 22863883]; RBL1 (BioGRID) [PMID 21988832].
NUCB1 interacts with REL (BioGRID) [PMID 25416956]; RIGI (BioGRID) [PMID 32513696]; RLN1 (BioGRID) [PMID 33961781]; SEC61B (BioGRID) [PMID 34079125]; SET (BioGRID) [PMID 21988832]; SIRPA (BioGRID) [PMID 19299420]; SNX27 (BioGRID) [PMID 34315543]; SOCS6 (BioGRID) [PMID 28883622]; SYNE3 (BioGRID) [PMID 34079125]; TGOLN2 (BioGRID) [PMID 35696571]; TMEM106B (BioGRID) [PMID 33545068]; TRIM67 (BioGRID) [PMID 36215168]; TXLNG (BioGRID) [PMID 33961781]; TXNRD3 (BioGRID) [PMID 33961781]; VRK1 (BioGRID) [PMID 28927264]; WARS1 (BioGRID) [PMID 22863883]; XPNPEP1 (BioGRID) [PMID 22863883]; XPO1 (BioGRID) [PMID 21988832]; ZRANB1 (BioGRID) [PMID 35944360].